Disease: Isolated colobomatous microphthalmia
Species: Homo sapiens
Database: Orphanet rare diseases and associated genes
Description: Colobomatous microphthalmia is a developmental disorder of the eye characterized by unilateral or bilateral microphthalmia associated with ocular coloboma.
Identifier: ORPHA:98938
Parent terms: is a Isolated microphthalmia-anophthalmia-coloboma
Child terms with annotated genes: Isolated complete colobomatous microphthalmia (10); Isolated partial colobomatous microphthalmia (1)

Associated genes (13):
- OTX2 (orthodenticle homeobox 2): disease-causing germline mutation(s), PMID:24033328
- ALDH1A3 (aldehyde dehydrogenase 1 family member A3): disease-causing germline mutation(s), PMID:23312594
- GDF3 (growth differentiation factor 3): disease-causing germline mutation(s), PMID:19864492
- GDF6 (growth differentiation factor 6): candidate gene tested, (not yet assessed) PMID:19864492
- SOX2 (SRY-box transcription factor 2): disease-causing germline mutation(s), PMID:24033328
- TENM3 (teneurin transmembrane protein 3): disease-causing germline mutation(s), PMID:22766609
- STRA6 (signaling receptor and transporter of retinol STRA6): disease-causing germline mutation(s), PMID:21901792
- SIX6 (SIX homeobox 6): candidate gene tested, (not yet assessed)
- RBP4 (retinol binding protein 4): disease-causing germline mutation(s), PMID:25910211
- ABCB6 (ATP binding cassette subfamily B member 6 (LAN blood group)): disease-causing germline mutation(s), PMID:22226084
- VSX2 (visual system homeobox 2): disease-causing germline mutation(s), PMID:15257456
- PORCN (porcupine O-acyltransferase): disease-causing germline mutation(s), PMID:33111437
- RAX (retina and anterior neural fold homeobox): disease-causing germline mutation(s), PMID:24033328

Further genes annotated to more specific terms (6):
- BEST1 (bestrophin 1)
- CRB1 (crumbs cell polarity complex component 1)
- MFRP (membrane frizzled-related protein)
- PRSS56 (serine protease 56)
- SHH (sonic hedgehog signaling molecule)
- TMEM98 (transmembrane protein 98)
